Set: BCLAF1 (part 1 of 4)
Species: Homo sapiens
Database: Harmonizome dataset ENCODE Transcription Factor Targets
Description: BCL2-associated transcription factor 1. This gene encodes a transcriptional repressor that interacts with several members of the BCL2 family of proteins. Overexpression of this protein induces apoptosis, which can be suppressed by co-expression of BCL2 proteins. The protein localizes to dot-like structures throughout the nucleus, and redistributes to a zone near the nuclear envelope in cells undergoing apoptosis. Multiple transcript variants encoding different isoforms have been found for this gene. [provided by RefSeq, Jul 2008] (NCBI Entrez Gene Database, 9774)
Link: http://www.ncbi.nlm.nih.gov/gene/9774
Set type: transcription factor
Association: target gene-transcription factor associations by binding of transcription factor near transcription start site of gene
Measurement: transcription factor DNA-binding by ChIP-seq

Genes (9501):
AAAS, AAGAB, AAK1, AAMDC, AAMP, AANAT, AAR2, AARS1, AARS2, AARSD1, AASDH, AASDHPPT, AATF, ABCA11P, ABCA15P, ABCA17P, ABCA3, ABCA5, ABCA7, ABCB10, ABCB4, ABCB6, ABCB7, ABCB8, ABCC1,
ABCC10, ABCC4, ABCC5, ABCD2, ABCD3, ABCD4, ABCE1, ABCF2, ABHD10, ABHD12, ABHD13, ABHD14A, ABHD14A-ACY1, ABHD14B, ABHD15, ABHD17B, ABHD18, ABHD3, ABHD5, ABHD6, ABI1, ABI2, ABI3, ABITRAM, ABL1,
ABR, ABRACL, ABRAXAS1, ABRAXAS2, ABT1, ABTB1, ABTB2, ACAA1, ACACA, ACAD10, ACAD11, ACAD8, ACAD9, ACADM, ACADSB, ACADVL, ACAP1, ACAP2, ACAP3, ACAT1, ACAT2, ACBD3, ACBD5, ACBD6, ACCS,
ACD, ACER2, ACHE, ACIN1, ACKR3, ACO1, ACO2, ACOT13, ACOT2, ACOT8, ACOX1, ACOX3, ACP2, ACP6, ACSF2, ACSF3, ACSL1, ACSL3, ACSS1, ACTA2, ACTB, ACTG1, ACTL10, ACTL6A, ACTMAP,
ACTN3, ACTN4, ACTR10, ACTR1B, ACTR2, ACTR3, ACTR3B, ACTR3C, ACTR6, ACTR8, ACTRT3, ACVR2A, ACY3, ACYP2, ADA, ADAM10, ADAM17, ADAM22, ADAM8, ADAM9, ADAMTS3, ADAP1, ADAR, ADARB1, ADARB2,
ADAT1, ADAT2, ADAT3, ADCK1, ADCK5, ADCY3, ADD1, ADD3, ADGRE2, ADGRE5, ADGRF3, ADGRG5, ADH5, ADIPOR2, ADISSP, ADK, ADM5, ADNP, ADO, ADORA2A, ADPGK, ADPRH, ADPRM, ADPRS, ADRA2A,
ADRA2B, ADRB1, ADRM1, ADSL, ADSS2, AEBP2, AEN, AFF1, AFF3, AFF4, AFG1L, AFG2A, AFG2B, AFG3L1P, AFG3L2, AFMID, AFTPH, AGA, AGAP3, AGBL2, AGBL3, AGBL5, AGFG1, AGGF1, AGK,
AGL, AGO1, AGO2, AGO3, AGPAT1, AGPAT2, AGPAT3, AGPAT5, AGPS, AHCTF1, AHCY, AHCYL1, AHCYL2, AHI1, AHI1-DT, AHR, AHSA1, AHSA2P, AICDA, AIDA, AIFM1, AIFM2, AIG1, AIM2, AIMP1,
AIMP2, AIP, AIRIM, AJM1, AK2, AK3, AK4, AK9, AKAP1, AKAP10, AKAP11, AKAP13, AKAP17A, AKAP5, AKAP8, AKAP8L, AKAP9, AKIRIN1, AKIRIN2, AKR1A1, AKR1B1, AKR1B15, AKR7A2, AKT1S1, AKT2,
ALAD, ALAS1, ALCAM, ALDH16A1, ALDH18A1, ALDH1A2, ALDH3A2, ALDH5A1, ALDH9A1, ALDOA, ALDOC, ALG10, ALG10B, ALG12, ALG13, ALG14, ALG2, ALG3, ALG5, ALG6, ALG8, ALG9, ALKBH1, ALKBH2, ALKBH3,
ALKBH4, ALKBH5, ALKBH8, ALMS1, ALOX15P1, ALOX5, ALOXE3, ALPK1, ALYREF, AMACR, AMD1, AMDHD1, AMDHD2, AMFR, AMH, AMIGO3, AMN1, AMT, AMZ2, AMZ2P1, ANAPC1, ANAPC10, ANAPC11, ANAPC13, ANAPC15,
ANAPC16, ANAPC2, ANAPC4, ANAPC5, ANAPC7, ANG, ANGEL1, ANGEL2, ANGPTL6, ANK2, ANKAR, ANKFY1, ANKHD1, ANKHD1-EIF4EBP3, ANKIB1, ANKLE1, ANKLE2, ANKMY1, ANKMY2, ANKRA2, ANKRD10, ANKRD11, ANKRD12, ANKRD13A, ANKRD13C,
ANKRD13C-DT, ANKRD13D, ANKRD16, ANKRD17, ANKRD19P, ANKRD24, ANKRD26, ANKRD27, ANKRD28, ANKRD30BL, ANKRD31, ANKRD33B, ANKRD34A, ANKRD36, ANKRD36B, ANKRD37, ANKRD39, ANKRD40, ANKRD42, ANKRD44, ANKRD46, ANKRD52, ANKRD54, ANKRD6, ANKS1A,
ANKS3, ANKZF1, ANLN, ANO6, ANO8, ANP32A, ANP32B, ANP32E, ANPEP, ANTKMT, ANTXR2, ANXA1, ANXA11, ANXA2, ANXA2R, ANXA4, ANXA5, ANXA6, ANXA7, AOPEP, AP1AR, AP1B1, AP1G1, AP1G2, AP1M1,
AP1S2, AP1S3, AP2A2, AP2B1, AP2M1, AP2S1, AP3B1, AP3M1, AP3M2, AP3S1, AP3S2, AP4B1, AP4E1, AP4M1, AP4S1, AP5M1, AP5S1, AP5Z1, APAF1, APBA1, APBA3, APBB1IP, APBB2, APBB3, APC,
APEH, APEX1, APH1A, APH1B, API5, APIP, APLF, APMAP, APOA1, APOBEC3C, APOBEC3H, APOBR, APOC4, APOC4-APOC2, APOE, APOL2, APOL6, APOLD1, APOM, APOO, APP, APPBP2, APPL1, APPL2, APRT,
APTX, AQP3, AQR, ARAP2, ARB2A, ARB2BP, ARCN1, AREL1, ARF1, ARF3, ARF4, ARF6, ARFGAP2, ARFGAP3, ARFGEF1, ARFGEF2, ARFIP1, ARFIP2, ARFRP1, ARHGAP1, ARHGAP10, ARHGAP11A, ARHGAP11B, ARHGAP12, ARHGAP15,
ARHGAP17, ARHGAP18, ARHGAP19, ARHGAP19-SLIT1, ARHGAP21, ARHGAP22, ARHGAP25, ARHGAP30, ARHGAP31, ARHGAP4, ARHGAP42, ARHGAP44, ARHGAP45, ARHGAP5, ARHGAP5-AS1, ARHGDIA, ARHGDIB, ARHGEF1, ARHGEF12, ARHGEF17, ARHGEF18, ARHGEF2, ARHGEF39, ARID1A, ARID1B,
ARID2, ARID3A, ARID3B, ARID4A, ARID4B, ARID5A, ARID5B, ARIH1, ARIH2, ARIH2OS, ARK2N, ARL1, ARL10, ARL11, ARL13B, ARL14EP, ARL15, ARL16, ARL2, ARL2-SNX15, ARL2BP, ARL3, ARL4A, ARL5A, ARL5B,
ARL6, ARL6IP1, ARL6IP4, ARL6IP5, ARL6IP6, ARL8A, ARL8B, ARMC1, ARMC10, ARMC5, ARMC6, ARMC7, ARMC9, ARMCX5, ARMCX5-GPRASP2, ARMH3, ARNT, ARPC1A, ARPC1B, ARPC2, ARPC3, ARPC4, ARPC4-TTLL3, ARPC5, ARPC5L,
ARPP19, ARRDC1-AS1, ARRDC2, ARRDC3, ARSB, ARSK, ART3, ART4, ARV1, ASAH1, ASAH2B, ASAP1, ASB16-AS1, ASB2, ASB3, ASB6, ASB7, ASCC1, ASCC3, ASCL1, ASF1A, ASF1B, ASH1L, ASH2L, ASNS,
ASNSD1, ASPH, ASPHD2, ASPSCR1, ASTL, ASXL1, ASXL2, ATAD1, ATAD2, ATAD2B, ATAD3A, ATAD5, ATE1, ATF1, ATF2, ATF3, ATF4, ATF5, ATF6, ATF6B, ATF7, ATF7IP, ATF7IP2, ATG10, ATG101,
ATG12, ATG13, ATG14, ATG16L1, ATG16L2, ATG2A, ATG3, ATG4A, ATG4B, ATG4C, ATG5, ATG9A, ATIC, ATL1, ATL2, ATL3, ATM, ATMIN, ATN1, ATOSB, ATOX1, ATP10D, ATP11A, ATP11B, ATP13A1,
ATP13A2, ATP1A1, ATP1A1-AS1, ATP1B3, ATP23, ATP2A2, ATP2A3, ATP2C1, ATP5F1B, ATP5F1C, ATP5F1D, ATP5F1E, ATP5IF1, ATP5MC1, ATP5MC2, ATP5MC3, ATP5ME, ATP5MF, ATP5MF-PTCD1, ATP5MG, ATP5MJ, ATP5MK, ATP5PD, ATP5PF, ATP5PO,
ATP6V0A1, ATP6V0A2, ATP6V0B, ATP6V0D1, ATP6V0E1, ATP6V1A, ATP6V1C1, ATP6V1D, ATP6V1F, ATP6V1G1, ATP6V1G2, ATP6V1H, ATP7A, ATP8A1, ATP8B3, ATP9B, ATPAF1, ATPAF2, ATPSCKMT, ATR, ATRAID, ATRIP, ATRN, ATXN1, ATXN10,
ATXN1L, ATXN2, ATXN2L, ATXN3, ATXN7, ATXN7L2, ATXN7L3, ATXN7L3B, AUH, AUNIP, AUP1, AURKA, AURKAIP1, AURKB, AVEN, AVL9, AXDND1, AZI2, AZIN1, B2M, B3GALNT2, B3GALT4, B3GALT6, B3GAT2, B3GAT3,
B3GLCT, B3GNT1, B3GNT2, B3GNT7, B3GNT9, B4GALNT1, B4GALT1, B4GALT4, B4GALT5, B4GALT6, B4GALT7, B9D1, B9D2, BABAM1, BABAM2, BACC1, BAG1, BAG2, BAG3, BAG4, BAG5, BAIAP2L1, BAK1, BAMBI, BANF1,
BANK1, BANP, BARD1, BASP1, BASP1-AS1, BATF, BATF3, BAX, BAZ1A, BAZ1B, BAZ2A, BAZ2B, BBC3, BBIP1, BBLN, BBOF1, BBS1, BBS10, BBS4, BBS5, BBS9, BBX, BCAP29, BCAR1, BCAR3,
BCAS2, BCAS3, BCAS4, BCAT1, BCAT2, BCCIP, BCDIN3D, BCKDHB, BCKDK, BCL10, BCL11A, BCL2, BCL2A1, BCL2L1, BCL2L13, BCL2L2, BCL2L2-PABPN1, BCL3, BCL6B, BCL7A, BCL7B, BCL9, BCLAF1, BCOR, BCR,
BCRP2, BCS1L, BDH2, BDNF-AS, BDP1, BECN1, BEND3, BEND6, BEST4, BET1, BET1L, BFAR, BHLHE22, BHLHE40, BICD1, BICD2, BICDL1, BICRA, BIN2, BIRC2, BIRC3, BIRC5, BIRC6, BIVM, BKGD,
BLCAP, BLK, BLM, BLMH, BLNK, BLOC1S1, BLOC1S1-RDH5, BLOC1S2, BLOC1S3, BLOC1S4, BLOC1S5, BLOC1S5-TXNDC5, BLOC1S6, BLTP2, BLTP3A, BLTP3B, BLVRA, BLZF1, BMAL2, BMF, BMI1, BMP1, BMP2K, BMP4, BMPR1A,
BMPR2, BMS1, BMS1P4, BNIP1, BNIP2, BNIP3L, BOD1, BOD1L1, BOLA1, BOLA3, BOLA3-DT, BOP1, BORA, BORCS5, BORCS7, BORCS7-ASMT, BORCS8, BORCS8-MEF2B, BPGM, BPHL, BPNT1, BPTF, BRAF, BRAP, BRCA1,
BRCA2, BRCC3, BRD3, BRD3OS, BRD7, BRD8, BRD9, BRF2, BRI3BP, BRICD5, BRIP1, BRIX1, BRK1, BRME1, BRMS1L, BROX, BRPF1, BRPF3, BRWD1, BRWD1-AS1, BRWD3, BSCL2, BSDC1, BSG, BST2,
BTAF1, BTBD1, BTBD10, BTBD19, BTBD6, BTBD7, BTBD9, BTD, BTF3, BTF3L4, BTG1, BTG2, BTK, BTLA, BTN3A2, BTRC, BUB1, BUB1B, BUB3, BUD13, BUD23, BUD31, BYSL, BZW1, BZW2,
C10orf88, C10orf95, C11orf24, C11ORF48, C11orf58, C11orf65, C11orf68, C11orf71, C12orf42, C12orf43, C12orf57, C12orf60, C14orf119, C14orf93, C15orf40, C15orf61, C15orf62, C16orf46, C16orf54, C16orf86, C16orf95, C17orf75, C18ORF21, C18orf32, C18orf54,
C19orf12, C19orf25, C19orf44, C19orf47, C19orf48P, C19orf53, C19orf73, C1D, C1GALT1, C1GALT1C1, C1orf122, C1orf159, C1orf174, C1orf216, C1orf220, C1orf35, C1orf50, C1orf53, C1orf54, C1orf56, C1orf74, C1QBP, C1RL, C1RL-AS1, C20orf144,
C20orf203, C20orf204, C21orf58, C21orf91, C22orf39, C22orf46P, C2CD3, C2CD5, C2orf15, C2orf42, C2orf68, C2orf69, C2orf76, C3orf18, C3orf38, C3orf62, C4orf33, C4orf46, C5orf15, C5orf22, C5orf24, C5orf34, C5orf63, C6orf120, C6orf52,
C6orf62, C6orf89, C7orf25, C8G, C8orf33, C8orf44, C8orf44-SGK3, C8orf76, C8orf82, C9orf163, C9orf40, C9orf43, C9orf72, C9orf78, C9orf85, CA11, CA13, CA2, CA5BP1, CAAP1, CAB39, CAB39L, CABIN1, CABLES1, CABLES2,
CABYR, CACNA1E, CACNB3, CACTIN, CACUL1, CACYBP, CAD, CAGE1, CAHM, CALCOCO1, CALCOCO2, CALCRL, CALHM2, CALHM6, CALM1, CALM2, CALM3, CALR, CALR3, CAMK1D, CAMK2D, CAMK4, CAMKK2, CAMKMT, CAMLG,
CAMP, CAMSAP2, CAMTA1, CAMTA2, CAND1, CANT1, CANX, CAP1, CAPN1, CAPN10, CAPN14, CAPN15, CAPN7, CAPNS1, CAPRIN1, CAPRIN2, CAPS2, CAPZA1, CAPZA2, CAPZB, CARD11, CARD19, CARD8, CARD8-AS1, CARF,
CARINH, CARM1, CARMIL1, CARMIL2, CARNMT1, CARS1, CARS2, CASC3, CASD1, CASKIN2, CASP10, CASP2, CASP3, CASP6, CASP7, CASP8, CASP8AP2, CASP9, CAST, CASTOR1, CASTOR3P, CAT, CATIP, CATSPERD, CATSPERG,
CAVIN3, CBFA2T2, CBFA2T3, CBFB, CBLB, CBLL1, CBLN3, CBR1, CBR4, CBS, CBX1, CBX3, CBX3P2, CBX4, CBX5, CBX6, CBX7, CBY2, CC2D1A, CC2D1B, CC2D2B, CCAR1, CCAR2, CCDC102A, CCDC102B,
CCDC106, CCDC107, CCDC110, CCDC117, CCDC12, CCDC121, CCDC122, CCDC124, CCDC126, CCDC13, CCDC134, CCDC137, CCDC138, CCDC14, CCDC142, CCDC144BP, CCDC146, CCDC148, CCDC15, CCDC150, CCDC152, CCDC157, CCDC159, CCDC163, CCDC171,
CCDC174, CCDC18, CCDC180, CCDC191, CCDC25, CCDC28A, CCDC28B, CCDC34, CCDC38, CCDC43, CCDC47, CCDC50, CCDC51, CCDC57, CCDC59, CCDC6, CCDC62, CCDC66, CCDC69, CCDC7, CCDC71, CCDC71L, CCDC74A, CCDC77, CCDC78,
CCDC80, CCDC83, CCDC85B, CCDC86, CCDC87, CCDC88A, CCDC88B, CCDC88C, CCDC9, CCDC90B, CCDC92, CCDC97, CCL1, CCL22, CCL25, CCL3, CCL4, CCL5, CCM2, CCNA2, CCNB1IP1, CCNB2, CCNC, CCND2, CCND3,
CCNDBP1, CCNE1, CCNE2, CCNF, CCNG1, CCNG2, CCNH, CCNI, CCNI2, CCNJ, CCNL1, CCNL2, CCNT1, CCNT2, CCP110, CCPG1, CCR1, CCR10, CCR5, CCR6, CCR8, CCR9, CCS, CCSAP, CCSER1,
CCSER2, CCT2, CCT3, CCT4, CCT5, CCT6A, CCT6A2P, CCT6B, CCT7, CCT8, CD101, CD14, CD164, CD19, CD1D, CD200, CD200R1, CD22, CD226, CD244, CD27, CD274, CD28, CD2AP, CD2BP2,
CD300A, CD320, CD33, CD37, CD38, CD40, CD44, CD46, CD47, CD48, CD52, CD53, CD55, CD58, CD59, CD5L, CD63, CD68, CD69, CD70, CD72, CD74, CD79A, CD79B, CD80,
CD82, CD83, CD84, CD86, CD8A, CD99P1, CDC123, CDC14A, CDC16, CDC20, CDC25A, CDC25B, CDC26, CDC37, CDC37L1, CDC40, CDC42, CDC42EP2, CDC42EP3, CDC42SE1, CDC42SE2, CDC50A, CDC6, CDC7, CDC73,
CDCA3, CDCA4, CDCA5, CDCA7, CDCA7L, CDCA8, CDH17, CDH24, CDHR2, CDIN1, CDIP1, CDIPT, CDK1, CDK10, CDK11A, CDK11B, CDK12, CDK13, CDK14, CDK17, CDK19, CDK2, CDK2AP1, CDK4, CDK5,
CDK5R1, CDK5RAP1, CDK5RAP2, CDK5RAP3, CDK6, CDK7, CDK8, CDK9, CDKAL1, CDKL3, CDKL5, CDKN1B, CDKN2A, CDKN2AIP, CDKN2B, CDKN2B-AS1, CDKN2C, CDKN2D, CDKN3, CDPF1, CDR2, CDRT15P3, CDS2, CDT1, CDV3,
CEACAM1, CEACAM3, CEBPA, CEBPB, CEBPE, CEBPG, CEBPZ, CELF1, CELF6, CELSR3, CEMP1, CENATAC, CENPA, CENPB, CENPBD1P, CENPC, CENPH, CENPK, CENPL, CENPM, CENPN, CENPO, CENPP, CENPQ, CENPS,
CENPS-CORT, CENPT, CENPU, CENPV, CENPW, CEP104, CEP120, CEP135, CEP164, CEP170, CEP19, CEP192, CEP20, CEP290, CEP295, CEP350, CEP41, CEP43, CEP44, CEP55, CEP57, CEP57L1, CEP63, CEP70, CEP76,
CEP78, CEP83, CEP85, CEP85L, CEP95, CEP97, CEPT1, CERCAM, CERK, CERS2, CERS4, CERS5, CERS6, CERT1, CES2, CETN3, CFAP20, CFAP206, CFAP210, CFAP263, CFAP298, CFAP36, CFAP410, CFAP418, CFAP52,
CFAP53, CFAP57, CFAP61, CFAP68, CFAP69, CFAP97, CFDP1, CFL1, CFL1P1, CFL2, CFLAR, CFLAR-AS1, CFP, CGAS, CGGBP1, CGRRF1, CHAC2, CHAF1A, CHAF1B, CHAMP1, CHCHD1, CHCHD10, CHCHD2, CHCHD3, CHCHD4,
CHCHD5, CHCHD7, CHD1, CHD1L, CHD2, CHD4, CHD7, CHD8, CHD9, CHEK1, CHEK2, CHERP, CHFR, CHIC2, CHKA, CHKB, CHKB-CPT1B, CHMP1A, CHMP1B, CHMP2A, CHMP3, CHMP4A, CHMP4B, CHMP5, CHMP6,
CHORDC1, CHP1, CHPF, CHPF2, CHRAC1, CHRNA6, CHST11, CHST15, CHST2, CHSY1, CHTF18, CHTF8, CHTOP, CHUK, CHURC1, CHURC1-FNTB, CIAO1, CIAO2A, CIAO2B, CIAO3, CIAPIN1, CIB1, CIB2, CIC, CIDEB,
CIDECP1, CIITA, CILK1, CIMAP1B, CINP, CIP2A, CIPC, CIRBP, CIRBP-AS1, CIRSR, CISD1, CISD2, CISD3, CITED2, CKAP2, CKAP2L, CKAP5, CKB, CKLF, CKLF-CMTM1, CKS1B, CKS2, CLASP1, CLASP2, CLASRP,
CLCC1, CLCN2, CLCN3, CLCN7, CLDN1, CLDN12, CLDN23, CLDND1, CLDND2, CLEC16A, CLEC17A, CLEC2D, CLEC7A, CLECL1, CLHC1, CLIC2, CLIC4, CLIC6, CLINT1, CLIP1, CLIP2, CLIP4, CLK1, CLK2, CLK4,
CLN3, CLN5, CLN6, CLNK, CLNS1A, CLOCK, CLP1, CLPB, CLPP, CLPTM1, CLPTM1L, CLPX, CLSPN, CLTA, CLTB, CLTC, CLUH, CLYBL, CMAHP, CMC1, CMC2, CMC4, CMPK1, CMPK2, CMSS1,
CMTM3, CMTM6, CMTR1, CMTR2, CNBP, CNEP1R1, CNIH1, CNIH2, CNIH4, CNN2, CNNM2, CNNM4, CNOT1, CNOT10, CNOT11, CNOT12, CNOT2, CNOT4, CNOT6, CNOT6L, CNOT7, CNOT8, CNOT9, CNP, CNPPD1,
CNPY2, CNPY3, CNPY4, CNR1, CNR2, CNST, CNTD1, CNTNAP1, CNTROB, COA1, COA3, COA4, COA5, COA6, COA8, COASY, COCH, COG1, COG2, COG3, COG4, COG5, COG7, COG8, COIL,
COL14A1, COL19A1, COL1A1, COL4A3, COL4A4, COL6A4P1, COL9A2, COLEC11, COLGALT1, COMMD1, COMMD10, COMMD2, COMMD3, COMMD3-BMI1, COMMD4, COMMD5, COMMD6, COMMD8, COMMD9, COMTD1, COP1, COPA, COPB1, COPE, COPG1,
COPS2, COPS3, COPS4, COPS5, COPS6, COPS7A, COPS7B, COPS8, COPS9, COPZ1, COQ10A, COQ10B, COQ2, COQ3, COQ4, COQ5, COQ6, COQ7, COQ8A, COQ9, CORIN, CORO1A, CORO1C, CORO2A, COTL1,
COX10, COX11, COX14, COX15, COX16, COX17, COX18, COX19, COX20, COX4I1, COX5A, COX5B, COX6B1, COX6C, COX7A2, COX7A2L, COX7B, COX7C, COX8A, COXFA4, COXFA4L2, COXFA4L3, CPAP, CPD, CPEB1,
CPEB2, CPEB3, CPEB4, CPED1, CPLANE1, CPLX2, CPNE1, CPNE7, CPNE8, CPOX, CPPED1, CPSF1, CPSF2, CPSF3, CPSF4, CPSF6, CPSF7, CPT1A, CPT1C, CPT2, CR1, CR2, CRACR2A, CRADD, CRAT,
CRBN, CRCP, CREB1, CREB3, CREB3L2, CREB3L4, CREBBP, CREBL2, CREBRF, CREBZF, CRELD1, CRELD2, CREM, CRH, CRIPT, CRK, CRKL, CRLF2, CRLF3, CRLS1, CROT, CRTAP, CRTC2, CRTC3, CRY2,
CRYBB2P1, CRYBG1, CRYM, CRYZ, CS, CSAD, CSDE1, CSE1L, CSF1, CSF3, CSGALNACT2, CSK, CSKMT, CSNK1A1, CSNK1D, CSNK1G1, CSNK1G2, CSNK1G3, CSNK2A1, CSNK2A2, CSPP1, CSRNP1, CSRNP2, CSRP1, CSTF1,
CSTF2, CSTF2T, CSTF3, CSTPP1, CTBP1, CTBP1-DT, CTBS, CTC1, CTCF, CTDNEP1, CTDP1, CTDSP1, CTDSP2, CTDSPL2, CTH, CTNNAL1, CTNNB1, CTNNBIP1, CTNNBL1, CTNS, CTPS1, CTR9, CTRL, CTSA, CTSB,
CTSC, CTSH, CTSO, CTSS, CTSZ, CTTN, CTU1, CTU2, CTXN1, CUEDC1, CUEDC2, CUL1, CUL3, CUL4A, CUL5, CUL7, CUL9, CUTA, CUTC, CUX1, CWC15, CWC22, CWC25, CWC27, CWF19L1,
CXCL12, CXCR3, CXCR4, CXorf38, CXorf58, CXXC1, CXXC4, CYB561, CYB561A3, CYB561D1, CYB561D2, CYB5B, CYB5D1, CYB5D2, CYB5R3, CYB5R4, CYB5R5, CYBA, CYBC1, CYBRD1, CYC1, CYCS, CYFIP2, CYLD, CYP1B1,
CYP20A1, CYP2R1, CYP3A5, CYP46A1, CYP4V2, CYP51A1, CYREN, CYRIB, CYSLTR1, CYSRT1, CYSTM1, CYTH1, CYTH2, CYTH3, CYTIP, CZIB, D2HGDH, DACT3, DAD1, DAG1, DAGLB, DALRD3, DANCR, DAP, DAP3,
DAPK1, DAPK2, DAPK3, DAPP1, DARS1, DARS2, DAZAP1, DAZAP2, DBF4, DBF4B, DBI, DBIL5P, DBNL, DBP, DBR1, DCAF1, DCAF10, DCAF11, DCAF12, DCAF13, DCAF16, DCAF17, DCAF4, DCAF5, DCAF6,
DCAF7, DCAF8, DCAKD, DCBLD1, DCDC1, DCK, DCLRE1A, DCLRE1B, DCLRE1C, DCP1A, DCP1B, DCP2, DCPH1, DCPS, DCTD, DCTN1, DCTN2, DCTN4, DCTN5, DCTN6, DCTPP1, DCUN1D2, DCUN1D3, DCUN1D4, DCUN1D5,
DCXR, DDA1, DDAH2, DDB1, DDB2, DDHD1, DDHD2, DDI2, DDIAS, DDIT3, DDIT4, DDOST, DDR2, DDX1, DDX11L2, DDX17, DDX18, DDX19A, DDX19B, DDX20, DDX21, DDX23, DDX24, DDX25, DDX27,
DDX28, DDX31, DDX39A, DDX39B, DDX3X, DDX41, DDX42, DDX46, DDX47, DDX49, DDX5, DDX50, DDX51, DDX54, DDX55, DDX56, DDX59, DDX6, DDX60, DEAF1, DECR1, DECR2, DEDD, DEDD2, DEF6,
DEF8, DEGS1, DEK, DELE1, DENND10, DENND10P1, DENND11, DENND1A, DENND1B, DENND1C, DENND2D, DENND3, DENND4A, DENND4B, DENND5A, DENND5B, DENND6A, DENND6B, DENR, DEPDC1, DEPDC1B, DEPDC5, DERA, DERL1, DERL2,
DERL3, DESI1, DESI2, DET1, DFFA, DFFB, DGAT1, DGAT2, DGCR8, DGKA, DGKD, DGKE, DGKH, DGLUCY, DGUOK, DHCR24, DHDDS, DHFR, DHFR2, DHODH, DHPS, DHRS1, DHRS11, DHRS12, DHRS13,
DHRS4, DHRS4-AS1, DHRS7, DHRS7B, DHTKD1, DHX15, DHX29, DHX30, DHX33, DHX35, DHX36, DHX38, DHX40, DHX58, DHX8, DHX9, DIABLO, DIAPH1, DIAPH3, DICER1, DICER1-AS1, DIDO1, DIMT1, DIP2A, DIP2B,
DIPK1A, DIPK2A, DIS3, DIS3L, DIS3L2, DISC1, DISP1, DIXDC1, DLAT, DLD, DLEU1, DLEU2, DLG1, DLG2, DLG4, DLGAP5, DLST, DMAC1, DMAC2, DMAC2L, DMAP1, DMTF1, DMXL1, DMXL2, DNA2,
DNAAF10, DNAAF19, DNAAF2, DNAAF5, DNAAF8, DNAH10, DNAH14, DNAH7, DNAI4, DNAI7, DNAJA1, DNAJA2, DNAJA3, DNAJB1, DNAJB11, DNAJB12, DNAJB14, DNAJB2, DNAJB4, DNAJB6, DNAJB9, DNAJC1, DNAJC10, DNAJC11, DNAJC13,
DNAJC14, DNAJC15, DNAJC16, DNAJC17, DNAJC18, DNAJC19, DNAJC2, DNAJC21, DNAJC24, DNAJC25, DNAJC25-GNG10, DNAJC27, DNAJC27-AS1, DNAJC3, DNAJC30, DNAJC4, DNAJC5, DNAJC7, DNAJC9, DNAJC9-AS1, DNAL1, DNASE1L3, DNASE2, DNLZ, DNM1L,
DNM2, DNMBP, DNMT1, DNMT3A, DNMT3B, DNPEP, DNPH1, DNTTIP2, DOC2GP, DOCK10, DOCK11, DOCK2, DOCK4, DOCK7, DOCK8, DOCK8-AS1, DOHH, DOK1, DOK2, DOLK, DONSON, DOP1A, DOT1L, DPAGT1, DPF2,
DPF3, DPH1, DPH3, DPH5, DPH6, DPH7, DPM2, DPM3, DPP3, DPP8, DPP9, DPY19L1, DPY19L2P2, DPY19L3, DPY19L4, DPY30, DPYD, DQX1, DR1, DRAM1, DRAM2, DRAP1, DRC10, DRC2, DRC8,
DRC9, DRG1, DRG2, DROSHA, DSCC1, DSCR9, DSE, DSTYK, DTD1, DTD2, DTL, DTNBP1, DTWD1, DTWD2, DTX3L, DTX4, DTYMK, DUS1L, DUS2, DUS3L, DUS4L, DUSP1, DUSP10, DUSP11, DUSP12,
DUSP16, DUSP2, DUSP22, DUSP23, DUSP28, DUSP4, DUSP5, DUT, DVL1, DVL2, DXO, DYM, DYNC1H1, DYNC1I2, DYNC1LI1, DYNC1LI2, DYNC2H1, DYNC2I1, DYNC2I2, DYNC2LI1, DYNLL1, DYNLRB1, DYNLRB2, DYNLT1, DYNLT2,
DYNLT2B, DYNLT4, DYRK1A, DYRK1B, DYRK2, DYRK3, DZANK1, DZIP3, E2F1, E2F3, E2F4, E2F5, E2F6, E2F7, E2F8, EAF1, EAF2, EAPP, EARS2, EBAG9, EBF1, EBI3, EBNA1BP2, EBPL, ECD,
ECE1, ECE2, ECH1, ECHDC1, ECHDC2, ECI1, ECPAS, ECSIT, EDC4, EDDM3B, EDEM1, EDEM2, EDEM3, EDF1, EDN1, EEA1, EED, EEF1A1, EEF1AKMT1, EEF1AKMT2, EEF1AKMT3, EEF1B2, EEF1G, EEF2, EEF2K,
EEFSEC, EEIG1, EEIG2, EEPD1, EFCAB11, EFCAB12, EFCAB13, EFCAB6, EFCAB7, EFEMP2, EFHD1, EFHD2, EFL1, EFNA5, EFNB2, EFR3A, EFTUD2, EGFEM1P, EGLN2, EGOT, EGR1, EGR2, EGR3, EGR4, EHBP1L1,
EHD1, EHD3, EHD4, EHHADH, EHMT1, EI24, EID1, EID2, EID2B, EID3, EIF1, EIF1AD, EIF1B, EIF2A, EIF2AK1, EIF2AK3, EIF2AK4, EIF2B1, EIF2B2, EIF2B3, EIF2B4, EIF2B5, EIF2D, EIF2S1, EIF2S2,
EIF2S3, EIF3A, EIF3B, EIF3D, EIF3E, EIF3F, EIF3G, EIF3H, EIF3I, EIF3J, EIF3K, EIF3L, EIF3M, EIF4A1, EIF4A2, EIF4A3, EIF4B, EIF4E, EIF4E2, EIF4EBP1, EIF4EBP3, EIF4ENIF1, EIF4G1, EIF4G2, EIF4G3,
EIF4H, EIF5, EIF5A, EIF5B, EIF6, EIPR1, ELAC1, ELAC2, ELAVL1, ELAVL3, ELF1, ELF4, ELK3, ELK4, ELL, ELL2, ELL3, ELMO1, ELMO2, ELMOD2, ELMOD3, ELOA, ELOB, ELOC, ELOF1,
ELOVL1, ELOVL5, ELOVL6, ELP1, ELP2, ELP3, ELP4, ELP5, ELP6, EMB, EMC1, EMC10, EMC2, EMC3, EMC4, EMC6, EMC7, EMC8, EMC9, EME1, EME2, EMG1, EML2, EML3, EML4,
EML5, EML6, EMSY, ENC1, ENDOD1, ENDOG, ENDOV, ENHO, ENKD1, ENKUR, ENO1, ENO1-AS1, ENO3, ENO4, ENOPH1, ENOSF1, ENPP4, ENSA, ENTPD3-AS1, ENTPD5, ENTR1, ENTREP3, ENY2, EOGT, EOLA1,
EOLA2, EP300, EP400, EP400P1, EPB41L2, EPB41L4A-AS1, EPB41L4B, EPB41L5, EPC1, EPC2, EPCIP-AS1, EPHA6, EPHB2, EPHX1, EPM2A, EPM2AIP1, EPN1, EPRS1, EPS15, EPS8, EPSTI1, ERAL1, ERAP1, ERBB2, ERBIN,
ERC2-IT1, ERCC1, ERCC3, ERCC5, ERCC6, ERCC6L2, ERCC6L2-AS1, ERCC8, EREG, ERF, ERGIC1, ERH, ERI1, ERI2, ERICH6, ERLEC1, ERLIN1, ERLIN2, ERMARD, ERMP1, ERN1, ERO1A, ERO1B, ERP29, ERP44,
ERRFI1, ERV3-1, ERVK13-1, ESAM, ESCO1, ESCO2, ESD, ESF1, ESPL1, ESR1, ESR2, ESRRA, ESS2, ESYT1, ESYT2, ETAA1, ETF1, ETFA, ETFB, ETFDH, ETFRF1, ETHE1, ETNK1, ETV1, ETV2
